Organism: Homo sapiens
Source: Human Phenotype Ontology gene annotations

Genes with this phenotype in their diseases (1):
- SMPD1 (sphingomyelin phosphodiesterase 1): Niemann-Pick disease type B (OMIM:607616); Infantile neurovisceral acid sphingomyelinase deficiency (ORPHA:77292, frequent); Niemann-Pick disease type A (OMIM:257200)

Genes in whose patients this phenotype was looked for and not seen (1):
- SC5D (sterol-C5-desaturase): lathosterolosis (OMIM:607330, 0/1)

Phenotype: Foam cells with lamellar inclusion bodies
The presence of foam cells that contain lamellar inclusion bodies.
Identifier: HP:0003609
Parent terms: is a Foam cells
